Organism: Homo sapiens
Source: Harmonizome dataset PFOCR Pathway Figure Associations 2024
Set type: pathway
Association: protein-pathway associations extracted from figures in published literature
Measurement: association by literature curation

Genes (7):
- ADAM17 (ADAM metallopeptidase domain 17)
- CLDN7 (claudin 7)
- EPCAM (epithelial cell adhesion molecule)
- KIF4A (kinesin family member 4A)
- MYC (MYC proto-oncogene, bHLH transcription factor)
- PSEN2 (presenilin 2)
- SOX2 (SRY-box transcription factor 2)

Set: PMC3190890__F7
The signaling pathway of EpCAM complex proteins in the regulation and enhancement of OSKM-mediated pluripotency reprogramming (Pathway Figure Optical Character Recognition, )
Study: PMC3190890
Link: https://pfocr.wikipathways.org/figures/PMC3190890__F7.html
